Organism: Mus musculus
Source: Mouse Genome Informatics, Mammalian Phenotype annotations of single-gene genotypes

Genes whose perturbation gives this phenotype (9):
- Arhgef1 (Rho guanine nucleotide exchange factor 1): Arhgef1<tm1.1Rmt>/Arhgef1<tm1.1Rmt> PMID:16286020
- Bcl10 (B cell leukemia/lymphoma 10): Bcl10<tm1Swm>/Bcl10<tm1Swm> PMID:12910267
- Fcamr (Fc receptor, IgA, IgM, high affinity): Fcamr<tm1Shib>/Fcamr<tm1Shib> PMID:19549827; Fcamr<tm2Shib>/Fcamr<tm2Shib> PMID:19549827
- Gmfg (glia maturation factor, gamma): Gmfg<tm1Jyw>/Gmfg<tm1Jyw> PMID:34673932
- Igh (immunoglobulin heavy chain complex): Igh<tm1.1Twin>/Igh<tm1.1Twin> PMID:21623346
- Sash3 (SAM and SH3 domain containing 3): Sash3<tm1Hlz>/Sash3<tm1Hlz> PMID:16227612
- Sh2d3c (SH2 domain containing 3C): Sh2d3c<tm1Lex>/Sh2d3c<tm1Lex> PMID:20505138
- Sh3bp2 (SH3-domain binding protein 2): Sh3bp2<tm1Rtpl>/Sh3bp2<tm1Rtpl> PMID:17283041
- Zfp318 (zinc finger protein 318): Zfp318<m1Anu>/Zfp318<m1Anu> PMID:24616512

Phenotype: abnormal marginal zone B cell physiology
abnormal function of a CD23-negative, CD21-positive B cell of the marginal zone of the spleen expressing a B cell receptor usually reactive to bacterial cell wall components or senescent self components such as oxidized-LDL
Identifier: MP:0008193
Parent terms: is a abnormal B cell physiology
